# Trabecular Meshwork

Organism: Homo sapiens
Source: miEAA, miRWalk Organs mature

microRNAs (5):
- hsa-miR-106a-5p
- hsa-miR-182-5p
- hsa-miR-183-5p
- hsa-miR-24-3p
- hsa-miR-29b-3p
